Organism: Candida albicans SC5314
Source: Gene Ontology annotations
Aspect: biological process
Evidence codes: IBA biological aspect of ancestor; IEA electronic annotation

Genes annotated directly (7):
- MET15 (bifunctional cysteine synthase/O-acetylhomoserine aminocarboxypropyltransferase): acts upstream of or within, IEA
- CAALFM_C602960WA (putative cysteine synthase): acts upstream of or within, IEA | involved in, IBA
- SNZ1 (pyridoxine biosynthesis protein): acts upstream of or within, IEA
- CYS4 (cystathionine beta-synthase): involved in, IBA
- CYS3 (cystathionine gamma-lyase): involved in, IBA
- CAALFM_C704210CA (uncharacterized protein): acts upstream of or within, IEA | involved in, IBA
- CAALFM_C111610CA (uncharacterized protein): acts upstream of or within, IEA | involved in, IBA

GO term: L-cysteine biosynthetic process
The chemical reactions and pathways resulting in the formation of L-cysteine, 2-amino-3-mercaptopropanoic acid.
Identifier: GO:0019344
Synonyms: cysteine anabolism; cysteine biosynthesis; cysteine formation; cysteine synthesis
Parent terms: is a sulfur amino acid biosynthetic process; is a serine family amino acid biosynthetic process; is a proteinogenic amino acid biosynthetic process
